Organism: Arabidopsis thaliana
Source: Gene Ontology annotations
Aspect: biological process
Evidence codes: IBA biological aspect of ancestor; IEA electronic annotation; IMP mutant phenotype

Genes annotated directly (5):
- BIGYIN (Tetratricopeptide repeat (TPR)-like superfamily protein): involved in, IEA; IBA
- DL1C (DYNAMIN-like 1C): acts upstream of or within, IMP PMID:14523248 | involved in, IBA
- ELM1: acts upstream of or within, IMP PMID:18559960 | involved in, IBA
- FIS1B (Tetratricopeptide repeat (TPR)-like superfamily protein): involved in, IEA; IBA
- SNF4 (sucrose nonfermenting-like protein): acts upstream of or within, IMP PMID:27472382

GO term: mitochondrial fission
The division of a mitochondrion within a cell to form two or more separate mitochondrial compartments.
Identifier: GO:0000266
Synonyms: mitochondrial division
Parent terms: is a mitochondrion organization; is a organelle fission
